mmu-miR-3569-3p
Mus musculus, DIANA-TarBase v9

Targets supported by HITS-CLIP (4):
Arf1 Nbr1 Ssbp3 Lin9
